GO term: N-glycan processing
Species: Candidozyma auris
Database: Gene Ontology annotations
Description: The conversion of N-linked glycan (N = nitrogen) structures from the initially transferred oligosaccharide to a mature form, by the actions of glycosidases and glycosyltransferases. The early processing steps are conserved and play roles in glycoprotein folding and trafficking.
Identifier: GO:0006491
Synonyms: N-linked glycoprotein maturation
Parent terms: is a glycoprotein biosynthetic process; part of protein N-linked glycosylation
Aspect: biological process
Evidence codes: IEA electronic annotation

Genes annotated directly (1):
- B9J08_003347: acts upstream of or within, IEA
